cyclin-dependent protein kinase holoenzyme complex (GO:0000307)
Mus musculus, miEAA, GO Annotations indirect mature

microRNAs (74):
mmu-let-7b-5p mmu-miR-107-3p mmu-miR-10b-5p mmu-miR-122-5p mmu-miR-124-3p mmu-miR-125b-2-3p mmu-miR-129-1-3p mmu-miR-129-2-3p mmu-miR-129-5p mmu-miR-133a-3p mmu-miR-145a-5p mmu-miR-148a-3p mmu-miR-148b-3p mmu-miR-152-3p mmu-miR-15a-5p mmu-miR-16-5p mmu-miR-181a-5p mmu-miR-1896 mmu-miR-1897-5p mmu-miR-195a-5p mmu-miR-1960 mmu-miR-1b-5p mmu-miR-201-5p mmu-miR-208a-3p mmu-miR-208b-3p
mmu-miR-26a-5p mmu-miR-291a-3p mmu-miR-291b-3p mmu-miR-294-3p mmu-miR-295-3p mmu-miR-297a-5p mmu-miR-297b-3p mmu-miR-302a-3p mmu-miR-302d-3p mmu-miR-3064-5p mmu-miR-3085-3p mmu-miR-30e-5p mmu-miR-324-3p mmu-miR-329-3p mmu-miR-335-3p mmu-miR-340-5p mmu-miR-345-3p mmu-miR-34a-5p mmu-miR-34b-5p mmu-miR-362-3p mmu-miR-376a-3p mmu-miR-425-5p mmu-miR-449a-5p mmu-miR-466a-3p mmu-miR-466b-3p
mmu-miR-466c-3p mmu-miR-466d-3p mmu-miR-466d-5p mmu-miR-466e-3p mmu-miR-466i-5p mmu-miR-466k mmu-miR-466l-5p mmu-miR-466m-3p mmu-miR-466n-3p mmu-miR-466o-3p mmu-miR-466p-3p mmu-miR-467g mmu-miR-491-5p mmu-miR-497a-5p mmu-miR-499-5p mmu-miR-503-5p mmu-miR-5110 mmu-miR-5113 mmu-miR-540-3p mmu-miR-541-5p mmu-miR-669m-3p mmu-miR-692 mmu-miR-758-3p mmu-miR-9-5p
